Organism: Homo sapiens
Source: Enrichr library Rare Diseases AutoRIF Gene Lists
Set type: genes associated with a disease
Resource: https://amp.pharm.mssm.edu/geneshot/

Genes (34):
AGA, ANG, BRAF, CDX2, CEACAM5, CKAP4, EGFR, ERBB2, ITCH, KIT, KRAS, KRT5, MAML2, MKI67, MLH1, MSH2, MSH6, MTOR, MUC1, MUC2, MUC5AC, MUC6, NODAL, PALM, PAX8,
PIK3CA, PLIN2, PMS2, PTCH1, RHO, SLN, SRI, TCF7L1, TP53

Gene set: Hidradenocarcinoma
